canonical Wnt signaling pathway involved in cardiac muscle cell fate commitment
Homo sapiens, miEAA, miRPathDB GO Biological process mature

microRNAs (1):
- hsa-miR-9-5p
